Organism: Candida albicans SC5314
Source: Gene Ontology annotations
Aspect: molecular function
Evidence codes: IBA biological aspect of ancestor; IDA direct assay; IEA electronic annotation; IGI genetic interaction; IMP mutant phenotype; ISO sequence orthology; ISS sequence or structural similarity

Genes annotated directly (9):
- CET1 (polynucleotide 5'-phosphatase): enables, IDA PMID:10572165; IDA PMID:10756187
- CEF3 (translation elongation factor EF-3): enables, IDA PMID:1626427; ISS PMID:1855649; IBA
- PMA1 (H(+)-exporting P2-type ATPase): enables, IDA PMID:10502688; IEA
- MSI3 (adenyl-nucleotide exchange factor): enables, IDA PMID:34403698; ISS PMID:12518318
- CDC47 (DNA replication licensing factor MCM7): enables, IEA | contributes to, IEA
- PEX6 (AAA family ATPase peroxin 6): enables, ISO PMID:16978390; IBA
- PIF1 (DNA helicase): enables, IDA PMID:34166917; IEA
- CDR1 (ATP-binding cassette multidrug transporter): enables, IMP PMID:19393219; IMP PMID:15850398; IMP PMID:16475832; IGI PMID:14665469; 5 more
- PEX1 (AAA family ATPase peroxin 1): enables, ISO PMID:16978390; IBA

Genes annotated directly: enables, IEA (77):
- SPF1 (ion-transporting P-type ATPase)
- DNF3
- ENA21 (Ena21p)
- CDR2 (Cdr2p)
- ATM1 (ATP-binding cassette Fe/S cluster precursor transporter)
- DLH1 (recombinase)
- RPT1 (proteasome regulatory particle base subunit)
- RFC2 (replication factor C subunit 2)
- CCT8 (chaperonin-containing T-complex subunit)
- MODF (Modfp)
- MLT1 (Mlt1p)
- CAALFM_C406230CA (apyrase)
- RPT6 (proteasome regulatory particle base subunit)
- CAALFM_C305360CA (uncharacterized protein)
- CCC2 (Cu(2+)-transporting P-type ATPase)
- CAALFM_C202490CA (putative acid anhydride hydrolase)
- CCT7 (chaperonin-containing T-complex subunit)
- ELF1 (Elf1p)
- MDR1 (Mdr1p)
- RAD51 (recombinase)
- CAALFM_CR03640CA (uncharacterized protein)
- CTF18 (Ctf18p)
- ADP1 (putative ATP-dependent permease)
- CDR11 (Cdr11p)
- SNQ2 (ATP-binding cassette transporter)
- CAALFM_CR06680CA (RNA helicase)
- HST6 (ATP-binding cassette alpha-factor transporter)
- SRP54 (RNA-binding signal recognition particle subunit)
- RVB2 (RuvB family ATP-dependent DNA helicase reptin)
- RVB1
- RPT4 (proteasome regulatory particle base subunit)
- DRS2
- ENA2 (Na(+)-exporting P-type ATPase)
- CAALFM_C107050CA (ATP-dependent 5'-3' DNA helicase)
- MDL2 (Mdl2p)
- SMC6 (DNA repair protein)
- TFP1 (H(+)-transporting V1 sector ATPase subunit A)
- PR26 (proteasome regulatory particle base subunit)
- DNF1
- CCT2 (chaperonin-containing T-complex subunit)
- CAF16 (putative ATP-binding cassette family ATPase)
- CDR4 (Cdr4p)
- YOR1 (ATP-binding cassette transporter)
- CCT5 (chaperonin-containing T-complex subunit)
- CAALFM_CR01630CA (uncharacterized protein)
- CAALFM_C208740WA (uncharacterized protein)
- CCT3 (chaperonin-containing T-complex subunit)
- RFC4 (replication factor C subunit 4)
- VIP1
- CAALFM_CR08200CA (ATP-binding cassette bilirubin transporter)
- SRP101 (Signal recognition particle receptor subunit alpha)
- CAALFM_C402780WA (chaperonin-containing T-complex subunit)
- SMC1 (cohesin subunit)
- RFC5 (replication factor C subunit 5)
- DNF2
- GCN20 (putative AAA family ATPase)
- CRP1 (Crp1p)
- DYN1 (dynein heavy chain)
- RFC1 (replication factor C subunit 1)
- TCP1 (chaperonin-containing T-complex alpha subunit)
- RLI1 (Fe-S cluster-binding ribosome biosynthesis protein)
- CAALFM_C103260WA (ssDNA-dependent ATPase)
- PIM1 (ATP-dependent Lon protease)
- CAALFM_CR05970CA (bifunctional AAA family ATPase chaperone/translocase)
- GDA1 (guanosine diphosphatase)
- YME1 (i-AAA protease)
- PMR1 (Ca(2+)/Mn(2+)-transporting P-type ATPase)
- PXA1 (ATP-binding cassette long-chain fatty acid transporter)
- NEO1
- PXA2 (ATP-binding cassette long-chain fatty acid transporter)
- CCT6 (chaperonin-containing T-complex subunit)
- PMC1 (calcium-transporting ATPase)
- BMS1 (GTPase)
- CAALFM_C406910WA (uncharacterized protein)
- RPT5 (proteasome regulatory particle base subunit)
- YCF1 (ATP-binding cassette glutathione S-conjugate transporter)
- ROA1 (Roa1p)

Genes annotated directly: enables, IEA; IBA (6):
- CAALFM_C604450WA (uncharacterized protein)
- CAALFM_C406430CA (uncharacterized protein)
- YTA6 (putative AAA family ATPase)
- AFG1 (Afg1p)
- RIX7 (putative AAA family ATPase)
- MLH3 (mismatch repair protein)

Genes annotated directly: contributes to, IEA (5):
- YCS4 (condensin subunit)
- YCG1 (condensin subunit)
- MCM6 (MCM DNA helicase complex subunit)
- CDC54 (MCM DNA helicase complex subunit)
- BRN1 (condensin subunit)

Genes annotated directly: enables, IBA (33):
CAALFM_C102100WA, CAALFM_C102760WA, CAALFM_C103360WA, CAALFM_C107470CA, CAALFM_C107480CA, CAALFM_C109810WA, CAALFM_C113270WA, CAALFM_C504640CA, CAALFM_CR08590WA, CDC48, HSP104, HSP70, HSP78, HSP90, INO80, KAR2, KAR3, KIP2, KIP3, KIP4, LHS1, MDN1, MLH1, PMS1, SEC18,
SSA2, SSB1, SSC1, SSQ1, SSZ1, SWR1, VPS4, YBN5

GO term: ATP hydrolysis activity
Catalysis of the reaction: ATP + H2O = ADP + H+ phosphate. ATP hydrolysis is used in some reactions as an energy source, for example to catalyze a reaction or drive transport against a concentration gradient.
Identifier: GO:0016887
Synonyms: adenosine 5'-triphosphatase activity; adenosine triphosphatase activity; adenosinetriphosphatase activity; ATP hydrolase activity; ATP phosphohydrolase activity
Parent terms: is a ribonucleoside triphosphate phosphatase activity; part of ATP-dependent activity
